Gene list: GOBP_DOUBLE_STRAND_BREAK_REPAIR_VIA_NONHOMOLOGOUS_END_JOINING
Species: Mus musculus
Database: MSigDB 2026.2.Mm, GO biological process
Description: double-strand break repair via nonhomologous end joining
Exact source: GO:0006303

Members (78):
- Mbtd1 (mbt domain containing 1)
- Xrcc4 (X-ray repair complementing 4)
- Zbtb7a (zinc finger and BTB domain containing 7a)
- Nbn (nibrin)
- Wrap53 (WD repeat containing, antisense to Trp53)
- Iffo1 (intermediate filament family orphan 1)
- Ercc1 (excision repair cross-complementing rodent repair deficiency, complementation group 1)
- Xrcc5 (X-ray repair complementing 5)
- Shld1 (shieldin complex subunit 1)
- Prkdc (protein kinase, DNA activated, catalytic polypeptide)
- Bend2 (BEN domain containing 2)
- Hsf1 (heat shock factor 1)
- Dyrk1a (dual-specificity tyrosine phosphorylation regulated kinase 1a)
- Mrnip (MRN complex interacting protein)
- Kdm2a (lysine (K)-specific demethylase 2A)
- Dek (DEK proto-oncogene)
- Setmar (SET domain without mariner transposase fusion)
- Trp53bp1 (transformation related protein 53 binding protein 1)
- Pola1 (polymerase (DNA directed), alpha 1)
- Hmga2 (high mobility group AT-hook 2)
- Top2b (topoisomerase (DNA) II beta)
- Dclre1b (DNA cross-link repair 1B)
- Nudt16l1 (nudix hydrolase 16 like 1)
- Lig4 (ligase IV, DNA, ATP-dependent)
- Paxx (non-homologous end joining factor)
- Kat5 (K(lysine) acetyltransferase 5)
- Xrcc6 (X-ray repair cross complementing 6)
- Shld2 (shieldin complex subunit 2)
- Rif1 (replication timing regulatory factor 1)
- Polm (polymerase (DNA directed), mu)
- Lig1 (ligase I, DNA, ATP-dependent)
- Polb (polymerase (DNA directed), beta)
- Rnf8 (ring finger protein 8)
- Helq (helicase, POLQ-like)
- Fh1 (fumarate hydratase 1)
- Kmt5c (lysine methyltransferase 5C)
- Uvrag (UV radiation resistance associated gene)
- Psmd14 (proteasome (prosome, macropain) 26S subunit, non-ATPase, 14)
- Aste1 (asteroid homolog 1)
- Ercc6 (excision repair cross-complementing rodent repair deficiency, complementation group 6)
- Ercc4 (excision repair cross-complementing rodent repair deficiency, complementation group 4)
- Usp51 (ubiquitin specific protease 51)
- Plk1 (polo like kinase 1)
- Smchd1 (SMC hinge domain containing 1)
- Rnf169 (ring finger protein 169)
- Ercc8 (excision repaiross-complementing rodent repair deficiency, complementation group 8)
- Nhej1 (non-homologous end joining factor 1)
- Kmt5b (lysine methyltransferase 5B)
- Dclre1a (DNA cross-link repair 1A)
- Aunip (aurora kinase A and ninein interacting protein)
- Mad2l2 (MAD2 mitotic arrest deficient-like 2)
- Lig3 (ligase III, DNA, ATP-dependent)
- Mlh1 (mutL homolog 1)
- Dclre1c (DNA cross-link repair 1C)
- Shld3 (shieldin complex subunit 3)
- Pot1a (protection of telomeres 1A)
- Dntt (deoxynucleotidyltransferase, terminal)
- Epc1 (enhancer of polycomb homolog 1)
- Poll (polymerase (DNA directed), lambda)
- Ercc6l2 (excision repair cross-complementing rodent repair deficiency, complementation group 6 like 2)
- Topbp1 (topoisomerase (DNA) II binding protein 1)
- Cyren (cell cycle regulator of NHEJ)
- Aplf (aprataxin and PNKP like factor)
- Smarcal1 (SNF2 related chromatin remodeling ATPase like 1)
- Rnf168 (ring finger protein 168)
- Ppp1ca (protein phosphatase 1 catalytic subunit alpha)
- Lmna (lamin A)
- Prpf19 (pre-mRNA processing factor 19)
- Polq (polymerase (DNA directed), theta)
- Rhno1 (RAD9-HUS1-RAD1 interacting nuclear orphan 1)
- Parp3 (poly (ADP-ribose) polymerase family, member 3)
- Mre11a (MRE11A homolog A, double strand break repair nuclease)
- Kdm4d (lysine (K)-specific demethylase 4D)
- Nsd2 (nuclear receptor binding SET domain protein 2)
- Pot1b (protection of telomeres 1B)
- Hmces (5-hydroxymethylcytosine (hmC) binding, ES cell specific)
- Pnkp (polynucleotide kinase 3'- phosphatase)
- Xrcc1 (X-ray repair complementing 1)
